# Mucopolysaccharidoses

Organism: Homo sapiens
Source: miEAA, miRPathDB Reactome mature

microRNAs (1):
- hsa-miR-941
